Structure: cardiac vein
Species: Mus musculus
Database: Alliance of Genome Resources curated wild-type expression
Identifier: EMAPA:37137
Parent terms: is a heart blood vessel; is a vein
Aspect: anatomical structure

Genes expressed here (3):
- Emcn (endomucin): (TS28, immunohistochemistry) PMID:33373688
- Eng (endoglin): (TS28, immunohistochemistry) PMID:33373688
- Pecam1 (platelet/endothelial cell adhesion molecule 1): (TS26, immunohistochemistry) PMID:17989236
